Gene set: REACTOME_SLC_MEDIATED_BILE_ACID_TRANSPORT
Species: Homo sapiens
Database: MSigDB 2026.2.Hs, Reactome pathways
Description: SLC-mediated bile acid transport
Exact source: R-HSA-9958517

Members (7):
SLC44A4, SLC10A6, SLC44A1, SLC44A2, SLC5A7, SLC44A5, SLC44A3
